# organic acid transport

Organism: Gallus gallus
Source: Gene Ontology annotations
Aspect: biological process
Evidence codes: IEA electronic annotation

The directed movement of organic acids, any acidic compound containing carbon in covalent linkage, into, out of or within a cell, or between cells, by means of some agent such as a transporter or pore.

Genes annotated directly (1):
- SLC16A6 (solute carrier family 16 member 6): involved in, IEA

Further genes annotated to more specific terms (180):
A0A8V0XUZ9, A0A8V0Y7P1, A0A8V0ZHX9, A0A8V0ZLT6, A0A8V0ZSH6, A0A8V1A3P1, A0A8V1A6N8, ABCB1, ABCB11, ABCB1LA, ABCC1, ABCC5, ABCC6, ABCD2, ABCD3, ABCD4, ACSL1, ALB, ARL6IP5, ATP8B1, AVR2, BEST1, CD36, CGTL, CPT2,
CRABP1, CTNS, DRD2, DRD4, EXFABP, FABP, FABP1, FABP2, FABP3, FABP4, FABP5, FABP7, FABP9, FOLR1, FOLR3, GOT2, KCNK7, LACAAT2L, LBFABP, LLGL2, LOC100859549, LOC100859837, LOC101750948, LOC107056693, LOC416086,
LOC421965, LOC428322, LRP2, LRRC8A, LRRC8D, LYPLA1, MFSD12, MFSD2A, MPC1L, MPC2, NMUR2, NOS2, OC90, PLA2G10, PLA2G10L, PLA2G12A, PLA2G12B, PLA2G2A, PLA2G2E, PLA2G4A, PLA2G5, PQLC2, PROCA1, RBP1, RBP2,
RPS6KB1, SFXN2, SFXN3, SLC10A1, SLC10A2, SLC10A4, SLC13A2, SLC13A5, SLC15A4, SLC16A10, SLC16A12, SLC16A13, SLC16A14, SLC16A2, SLC16A3, SLC16A4, SLC16A5, SLC16A7, SLC16A8, SLC16A9, SLC17A5, SLC17A8, SLC19A1, SLC1A1, SLC1A2,
SLC1A3, SLC1A4, SLC1A6, SLC1A7, SLC22A7, SLC23A1, SLC25A1, SLC25A10, SLC25A12, SLC25A17, SLC25A20, SLC25A21, SLC25A22, SLC25A26, SLC25A29, SLC25A38, SLC26A1, SLC26A2, SLC26A3, SLC26A4, SLC26A5, SLC26A6, SLC26A7, SLC26A8, SLC26A9,
SLC27A1, SLC27A2, SLC27A6, SLC2A1, SLC32A1, SLC35D1, SLC35G1, SLC36A4, SLC38A1, SLC38A10, SLC38A11, SLC38A2, SLC38A4, SLC38A6, SLC38A8, SLC3A1, SLC43A2, SLC46A1, SLC51A, SLC5A12, SLC5A6, SLC5A8, SLC6A1, SLC6A11, SLC6A12,
SLC6A13, SLC6A14, SLC6A15, SLC6A17, SLC6A20, SLC6A6, SLC6A8, SLC6A9, SLC7A1, SLC7A10, SLC7A11, SLC7A13, SLC7A2, SLC7A3, SLC7A4, SLC7A5, SLC7A6, SLC7A7, SLC7A9, SLC9A3R1, SLCO1A2, SLCO1B1, SLCO1B3, SLCO1C1, SLCO2A1,
SLCO2B1, SLCO3A1, SLCO4A1, TTYH3, VPS54

Identifier: GO:0015849
Parent terms: is a transport
Child terms with annotated genes: alkanesulfonate transmembrane transport (4); carboxylic acid transport (180)
